Cell type: Naive B cell, Brain
Species: Homo sapiens
Database: CellMarker 2.0
Cell Ontology: CL:0000788
Papers: Multiplexed imaging of immune cells in staged multiple sclerosis lesions by mass cytometry. eLife 2019 (PMID 31368890)
Tissue: Brain
Condition: normal

Marker genes (3):
- Igκ/Igλ: experiment (PMID 31368890)
- PTPRC (protein tyrosine phosphatase receptor type C): reported as CD45; experiment (PMID 31368890)
- CD40LG (CD40 ligand): experiment (PMID 31368890)
